# Amino acid transport across the plasma membrane

Organism: Homo sapiens
Source: Harmonizome dataset Reactome Pathways 2014
Set type: pathway

Genes (31):
SLC43A2 SLC6A19 SLC7A11 SLC38A3 SLC36A2 SLC6A15 SLC43A1 SLC6A14 SLC7A2 SLC6A20 SLC7A10 SLC7A1 SLC3A1 SLC1A5 SLC7A7 SLC36A1 SLC7A6 SLC6A6 SLC6A12 SLC38A5 SLC38A2 SLC3A2 SLC7A9 SLC7A8 SLC7A5
SLC6A18 SLC1A4 SLC38A4 SLC16A10 SLC38A1 SLC7A3

Link: http://www.reactome.org/PathwayBrowser/#/R-HSA-352230
